# osteosclerosis

Organism: Danio rerio
Source: Alliance of Genome Resources disease annotations
Evidence codes: IEA electronic annotation

A bone remodeling disease that results in abnormal elevated bone density or mass.

Associated genes (1):
- slc39a14 (solute carrier family 39 member 14): implicated via orthology, IEA based on SLC39A14 (Hsa)

Further genes annotated to more specific terms (47):
amer1, ankha, ankhb, atp6v0a1a, atp6v0a1b, atp6v0a2a, atp6v0a2b, axin1, ca2, cahz, clcn3, clcn4, clcn7, csf1a, csf1b, csf1ra, elna, elnb, ghra, ghrb, gja1a, gja1b, ikbkg, lemd3, lrp5,
lrp6, lrrk1, map2k1, mitfa, mitfb, ostm1, plekhm1, polr3b, si:ch73-173p19.2, slc4a2a, slc4a2b, snx10a, snx10b, sost, tcirg1a, tcirg1b, tgfb1a, tgfb1b, tgfb2, tmem53, tnfrsf11a, tnfsf11

Identifier: DOID:4254
Synonyms: osteoscleroses
Parent terms: is a bone remodeling disease
Child terms with annotated genes: hypomyelinating leukodystrophy 8 (1); osteopathia striata with cranial sclerosis (1); craniodiaphyseal dysplasia (3); craniometaphyseal dysplasia (4); Worth syndrome (1); osteosclerotic metaphyseal dysplasia (1); Osteopoikilosis (3); osteopetrosis (31); melorheostosis (1); Camurati-Engelmann disease (5)
